DGIdb Drug Targets 2026
Organism: Homo sapiens
Source: Harmonizome
Sets of proteins targeted by drugs by data aggregation

HRH1 (LEVOCABASTINE HYDROCHLORIDE)
TRPM4 (AMP-PNP; An adenosine 5'-phosphate that has formula C10H17N6O12P3. (Chemical Entities of Biological Interest Ontology, CHEBI_47785))
FGFR3, PDGFRB, FGFR1, KDR (3-[(3-(2-CARBOXYETHYL)-4-METHYLPYRROL-2-YL)METHYLENE]-2-INDOLINONE)
P2RY12 (BX 667)
CD22 (MONO-DGA-RFB4)
MET (TELISOTUZUMAB)
HLA-A (POLYVALENT MELANOMA VACCINE)
CALCRL (CALCITONIN GENE-RELATED PEPTIDE)
FOLR1 (TETRAHYDROFOLIC ACID; A group of heterocyclic compounds based on the 5,6,7,8-tetrahydropteroic acid skeleton conjugated with one or more L-glutamic acid units. (Chemical Entities of Biological Interest Ontology, CHEBI_26907))
PRLHR, NPY4R, NPY1R, NPY5R, NPY2R (NEUROPEPTIDE Y)
SLC5A2, SLC5A4, SLC5A1 (IPRAGLIFLOZIN)
MAP3K7 (COMPOUND 25 [PMID: 28038940])
FPR1 (COMPOUND 17B [PMID: 19639995])
PTGDR, PTGDR2 (MK-1029)
HLA-DRB1 (PLOVAMER ACETATE)
HRH4 ([125I]CCL16 (HUMAN))
NPFFR2, NPFFR1 (COMPOUND 16A [PMID: 38522114])
PIK3CA (COMPOUND 17 [PMID: 38477582])
MRPL36, RPSA (TETRACYCLINE PHOSPHATE COMPLEX)
G6PD (SULFADIAZINE; A sulfonamide consisting of pyrimidine with a 4-aminobenzenesulfonamido group at the 2-position. (Chemical Entities of Biological Interest Ontology, CHEBI_9328))
PGA3, PGA5, FGF2 (SUCRALFATE)
NFKB1, CYP2C9, CYP2C19, CYP3A4 ((R)-NITRENDIPINE)
LPAR2 (AMG-35)
PTGIS, TBXAS1 (COMPOUND 7P [PMID: 7861416])
TBXA2R (I-SAP)
ESR1 (1-HYDROXY-6-(4-HYDROXY-PHENYL)-1-PHENYL-HEXAN-3-ONE (ENANTIOMERIC MIX))
P2RY2 (PSB-416)
CDK4, CDK2 (CDK4 INHIBITOR II)
SLC18A2 (VALBENAZINE TOSYLATE)
GRIK1 (2-AMINO-3-(3-HYDROXY-7,8-DIHYDRO-6H-CYCLOHEPTA[D]-4-ISOXAZOLYL)PROPIONIC ACID)
